CORUM
Organism: Homo sapiens
Source: Enrichr
Each entry lists subunits of a protein complex or assembly.

CREBBP, EP300, ARID1A (p300-CBP-p270 complex (human))
SMARCC1, CREBBP, SMARCC2, SMARCB1, EP300, ARID1A, SMARCA4 (p300-CBP-p270-SWI/SNF complex (human))
EP300, TP53, MDM2 (p300-MDM2-p53 protein complex (human))
NFYB, NFYC, C1QBP, NFYA (p32-CBF-DNA complex (human))
HDAC1, ING1 (p33ING1b-HDAC1 complex (human))
PCLAF, ING1 (p33ING1b-PCNA complex (human))
CCND2, CDK4, SERTAD1 (p34(SEI-1)-CDK4-CyclinD2 complex (human))
RUVBL1, ACTB, TRRAP, ACTL6A, RUVBL2, ACTL6B, EP400 (p400-associated complex (human))
RELA, NFKB1 (p50-p65 NF(kappa)B complex (human))
RELA, NCOA1, NFKB1 (p50-p65 NF(kappa)B-SRC1 complex (human))
TP53 (p53 homotetramer complex (human))
SP1, TP53 (p53-SP1 complex (human))
NONO, SFPQ, MATR3 (p54(nrb)-PSF-matrin3 complex (human))
LCK, CAMLG (p56(LCK)-CAML complex (human))
VCP, DERL1, SELENOS (p97/VCP-VIMP-DERL1 complex (human))
VCP, SEL1L, DERL2, SYVN1, DERL1, SELENOS (p97/VCP-VIMP-DERL1-DERL2-HRD1-SEL1L complex (human))
VCP, DERL2, SELENOS (p97/VCP-VIMP-DERL2 complex (human))
RB1, E2F1 (pRB-E2F-1 complex (human))
RBL2, HDAC1, SUV39H1, E2F4, DNMT1 (pRb2/p130-multimolecular complex (DNMT1, E2F4, SuV39H1, HDAC1, RBL2) (human))
RBL2, HDAC1, EP300, SUV39H1, E2F4 (pRb2/p130-multimolecular complex (RB2, E2F4, HDAC1, SUV39H1, P300) (human))
SNRPA, DDX5, NONO, SFPQ (snRNP-free U1A (SF-A) complex (human))
TSEN34, TSEN15, CLP1, TSEN2, TSEN54 (tRNA splicing endonuclease (human))
